Organism: Homo sapiens
Source: Harmonizome dataset HMDB Metabolites of Enzymes
Set type: metabolite
Association: protein-metabolite associations by manual literature curation
Measurement: association by literature curation

Genes (34):
- LIPF (lipase F, gastric type)
- APOA5 (apolipoprotein A5)
- MOGAT3 (monoacylglycerol O-acyltransferase 3)
- LIPA (lipase A, lysosomal acid type)
- PLB1 (phospholipase B1)
- MOGAT2 (monoacylglycerol O-acyltransferase 2)
- CD36 (CD36 molecule (CD36 blood group))
- APOC3 (apolipoprotein C3)
- PNPLA3 (patatin like domain 3, 1-acylglycerol-3-phosphate O-acyltransferase)
- MTTP (microsomal triglyceride transfer protein)
- P4HB (prolyl 4-hydroxylase subunit beta)
- CEL (carboxyl ester lipase)
- APOE (apolipoprotein E)
- CPT1A (carnitine palmitoyltransferase 1A)
- LPL (lipoprotein lipase)
- CPT1B (carnitine palmitoyltransferase 1B)
- CES1 (carboxylesterase 1)
- DGAT2 (diacylglycerol O-acyltransferase 2)
- LIPC (lipase C, hepatic type)
- SLC27A1 (solute carrier family 27 member 1)
- PNLIPRP2 (pancreatic lipase related protein 2 (gene/pseudogene))
- DGAT1 (diacylglycerol O-acyltransferase 1)
- PNLIP (pancreatic lipase)
- MOGAT1 (monoacylglycerol O-acyltransferase 1)
- CETP (cholesteryl ester transfer protein)
- MGLL (monoglyceride lipase)
- CPT2 (carnitine palmitoyltransferase 2)
- APOB (apolipoprotein B)
- APOA1 (apolipoprotein A1)
- APOA4 (apolipoprotein A4)
- PNLIPRP1 (pancreatic lipase related protein 1)
- LIPE (lipase E, hormone sensitive type)
- LIPG (lipase G, endothelial type)
- PNPLA4 (patatin like domain 4, phospholipase and triacylglycerol lipase)

Gene list: TG(18:2(9Z,12Z)/20:4(5Z,8Z,11Z,14Z)/20:4(8Z,11Z,14Z,17Z))
Link: http://www.hmdb.ca/metabolites/HMDB52691
